GO term: UDP phosphatase activity
Species: Caenorhabditis elegans
Database: Gene Ontology annotations
Description: Catalysis of the reaction: UDP + H2O = UMP + phosphate.
Identifier: GO:0045134
Synonyms: UDP phosphohydrolase activity; uridine-diphosphatase activity
Parent terms: is a nucleoside diphosphate phosphatase activity
Aspect: molecular function
Evidence codes: IBA biological aspect of ancestor; IDA direct assay; IGI genetic interaction; IMP mutant phenotype

Genes annotated directly (5):
- apy-1 (Apyrase apy-1): enables, IGI with SGD:S000000768 PMID:18216284; IMP PMID:18216284; IBA
- mig-23 (Nucleoside-diphosphatase mig-23): enables, IGI with SGD:S000000768, SGD:S000000807 PMID:14688791; IMP PMID:14688791; IBA
- ntp-1 (Nucleoside-triphosphatase ntp-1): enables, IDA PMID:15102851; IBA
- uda-1 (Nucleoside-diphosphatase uda-1): enables, IDA PMID:15102851; IBA
- ZK563.7 (Apyrase): enables, IBA
